Organism: Mus musculus
Source: miEAA, GO Annotations indirect mature

microRNAs (15):
mmu-miR-129-5p, mmu-miR-15a-5p, mmu-miR-17-5p, mmu-miR-181a-5p, mmu-miR-26a-5p, mmu-miR-340-5p, mmu-miR-344d-3p, mmu-miR-344e-3p, mmu-miR-34b-5p, mmu-miR-362-5p, mmu-miR-410-3p, mmu-miR-425-5p, mmu-miR-5101, mmu-miR-758-3p, mmu-miR-7b-5p

microRNA set: retrograde axonal protein transport (GO:0099642)
